Organism: Mus musculus
Source: Enrichr library MGI Mammalian Phenotype 2017
Set type: genes associated with a phenotype

Genes (32):
Acvrl1 Axin1 Bmp10 Cxadr Efnb2 Etv6 F3 Fosl1 Foxo1 Gata1 Gata2 Gna13 Ift38 Jag1 Kctd10 Lemd3 Mecom Nodal Pnpla6 Ptprb Rpgrip1l Rspo3 S1pr1 Shc1 Slc8a1
Smad1 Sos1 Spint1 Tcf7l1 Tgfbr2 Xbp1 Xiap

Gene set: MP:0000291 enlarged pericardium
